Organism: Homo sapiens
Source: Enrichr library GeDiPNet 2023
Set type: genes associated with a disease
Resource: http://gedipnet.bicnirrh.res.in/

Genes (98):
- ABL1 (ABL proto-oncogene 1, non-receptor tyrosine kinase)
- ARID1A (AT-rich interaction domain 1A)
- ARID1B (AT-rich interaction domain 1B)
- ARID2 (AT-rich interaction domain 2)
- CCL2 (C-C motif chemokine ligand 2)
- CCN2 (cellular communication network factor 2)
- CD96 (CD96 molecule)
- CDK8 (cyclin dependent kinase 8)
- CHRNG (cholinergic receptor nicotinic gamma subunit)
- COX7B (cytochrome c oxidase subunit 7B)
- DACT1 (dishevelled binding antagonist of beta catenin 1)
- DES (desmin)
- DHCR7 (7-dehydrocholesterol reductase)
- DIS3L2 (DIS3 like 3'-5' exoribonuclease 2)
- DLL3 (delta like canonical Notch ligand 3)
- DPF2 (double PHD fingers 2)
- EFEMP2 (EGF-like fibulin extracellular matrix protein 2)
- EFNB1 (ephrin B1)
- EPO (erythropoietin)
- FBLN5 (fibulin 5)
- FBN1 (fibrillin 1)
- FGFRL1 (fibroblast growth factor receptor like 1)
- FLNA (filamin A)
- FOXC2 (forkhead box C2)
- FOXF1 (forkhead box F1)
- FRAS1 (Fraser extracellular matrix complex subunit 1)
- FREM1 (FRAS1 related extracellular matrix 1)
- FREM2 (FRAS1 related extracellular matrix 2)
- GATA4 (GATA binding protein 4)
- GATA6 (GATA binding protein 6)
- GLI3 (GLI family zinc finger 3)
- GPC3 (glypican 3)
- GPC4 (glypican 4)
- HCCS (holocytochrome c synthase)
- HDAC4 (histone deacetylase 4)
- HDAC8 (histone deacetylase 8)
- HES7 (hes family bHLH transcription factor 7)
- HOXD13 (homeobox D13)
- IGF1R (insulin like growth factor 1 receptor)
- IGF2R (insulin like growth factor 2 receptor)
- INSR (insulin receptor)
- KCNA1 (potassium voltage-gated channel subfamily A member 1)
- KCNQ5 (potassium voltage-gated channel subfamily Q member 5)
- KDM6A (lysine demethylase 6A)
- KIAA0586 (KIAA0586)
- KIF7 (kinesin family member 7)
- KMT2A (lysine methyltransferase 2A)
- KMT2D (lysine methyltransferase 2D)
- LETM1 (leucine zipper and EF-hand containing transmembrane protein 1)
- LFNG (LFNG O-fucosylpeptide 3-beta-N-acetylglucosaminyltransferase)
- LRP2 (LDL receptor related protein 2)
- MCTP2 (multiple C2 and transmembrane domain containing 2)
- MESP2 (mesoderm posterior bHLH transcription factor 2)
- MYOD1 (myogenic differentiation 1)
- MYRF (myelin regulatory factor)
- NDUFB11 (NADH:ubiquinone oxidoreductase subunit B11)
- NELFA (negative elongation factor complex member A)
- NIPBL (NIPBL cohesin loading factor)
- NSD2 (nuclear receptor binding SET domain protein 2)
- PBX1 (PBX homeobox 1)
- PGAP3 (post-GPI attachment to proteins phospholipase 3)
- PIGN (phosphatidylinositol glycan anchor biosynthesis class N)
- PIM1 (Pim-1 proto-oncogene, serine/threonine kinase)
- PMM2 (phosphomannomutase 2)
- POGZ (pogo transposable element derived with ZNF domain)
- PORCN (porcupine O-acyltransferase)
- RAD21 (RAD21 cohesin complex component)
- RAP1A (RAP1A, member of RAS oncogene family)
- RAP1B (RAP1B, member of RAS oncogene family)
- RARB (retinoic acid receptor beta)
- RHOA (ras homolog family member A)
- RIPPLY2 (ripply transcriptional repressor 2)
- ROBO4 (roundabout guidance receptor 4)
- RPS28 (ribosomal protein S28)
- RSPO2 (R-spondin 2)
- SETD5 (SET domain containing 5)
- SH2B1 (SH2B adaptor protein 1)
- SIN3A (SIN3 transcription regulator family member A)
- SLC2A10 (solute carrier family 2 member 10)
- SMARCA4 (SWI/SNF related BAF chromatin remodeling complex subunit ATPase 4)
- SMARCB1 (SWI/SNF related BAF chromatin remodeling complex subunit B1)
- SMARCC2 (SWI/SNF related BAF chromatin remodeling complex subunit C2)
- SMARCE1 (SWI/SNF related BAF chromatin remodeling complex subunit E1)
- SMC1A (structural maintenance of chromosomes 1A)
- SMC3 (structural maintenance of chromosomes 3)
- SOX11 (SRY-box transcription factor 11)
- SOX4 (SRY-box transcription factor 4)
- STAT3 (signal transducer and activator of transcription 3)
- STRA6 (signaling receptor and transporter of retinol STRA6)
- SUFU (SUFU negative regulator of hedgehog signaling)
- TRAIP (TRAF interacting protein)
- TRPS1 (transcriptional repressor GATA binding 1)
- TRRAP (transformation/transcription domain associated protein)
- UTP23 (UTP23 small subunit processome component)
- WNT11 (Wnt family member 11)
- WNT4 (Wnt family member 4)
- WT1 (WT1 transcription factor)
- ZFPM2 (zinc finger protein, FOG family member 2)

Gene list: Congenital Diaphragmatic Hernia
